GO term: peptidyl-hypusine biosynthetic process
Species: Saccharomyces cerevisiae S288C
Database: Gene Ontology annotations
Description: The modification of peptidyl-lysine to form hypusine, peptidyl-N6-(4-amino-2-hydroxybutyl)-L-lysine, an unusual amino acid synthesized post-translationally.
Identifier: GO:0008612
Synonyms: hypusine anabolism; hypusine anabolism from peptidyl-lysine; hypusine biosynthesis; hypusine biosynthetic process; hypusine biosynthetic process from peptidyl-lysine; hypusine formation
Parent terms: is a biosynthetic process; is a protein maturation
Aspect: biological process
Evidence codes: IDA direct assay; IEA electronic annotation; IMP mutant phenotype

Genes annotated directly (2):
- LIA1 (deoxyhypusine monooxygenase): involved in, IDA PMID:16371467; IMP PMID:16371467; IEA
- DYS1 (deoxyhypusine synthase): involved in, IDA PMID:7629166; IEA
